# NCI-H322M

Organism: Homo sapiens
Source: Enrichr library DepMap WG CRISPR Screens Sanger CellLines 2019
Set type: genes whose CRISPR knockout reduces the fitness of a cancer cell line
Resource: https://depmap.org/

Genes (248):
ZMYM1, ZNF574, CORO6, SLC6A8, ZDHHC5, PDAP1, CADM4, EXTL2, PIWIL3, VHL, SLC4A7, RCN1, CCDC174, PDZD9, NOTCH2NLA, ABCB5, SUCLA2, CCDC93, TOR1AIP2, SCARF1, NUMA1, TAS2R10, FAM133A, TLK2, ZC3H13,
PZP, TRIM37, ZNF844, CSTA, TMEM184C, ISY1-RAB43, ETFRF1, SPANXN4, CTAGE9, RAB10, SCAP, GIGYF2, FAR2, NCKAP5L, NME1-NME2, CHCHD3, ARHGEF2, H2AC7, EXTL3, RFC1, HSP90B1, SEC22A, BCAP31, H3C15, METAP1,
NOMO1, BAG4, PTMA, BMPR1A, GINM1, C1S, RAD52, SLC25A41, GLRX, GSK3B, USP8, EHMT2, NDE1, SKA3, HUS1, CTU2, KIF2B, SLCO1B7, PPP1CA, ADAR, DRAM1, IQCB1, SOX2, ITGA11, SCAF1,
PPP3CB, RNF24, GIT1, RAD9A, DPF2, FAAP20, URM1, TJAP1, CCNB1, LSM14A, RPRD1B, COMMD3, VPS37A, GSTA5, ATL1, HMGN2, COXFA4, SART1, GTF2IRD2B, TCEAL3, CYP3A43, PSMF1, RSPH9, WDR46, PA2G4,
IL36B, DDX4, CENATAC, BARD1, H2AC12, DNAJB6, ARMC5, IGLON5, SMARCA2, TM2D2, PDE6H, PDZD4, ACIN1, TRIM72, EXOC1, B4GALT3, MTRF1, LCE3D, PRP4K, CNOT1, GAB1, CLTRN, PAICS, ATAD2, RGS13,
SNAPIN, DSEL, STX4, FSD1L, CPSF4, CARM1, TTF1, TAF4B, CNOT9, EIF4G1, TIGD4, BRD8, PIK3CA, FANCL, MIXL1, KLB, SNAP23, COX19, NIBAN1, PNISR, BTF3, GPCPD1, PCDHB2, DDX17, FPGT,
CD151, NIPBL, RIC1, ACTR3, XPO5, RALBP1, RNF168, CNGA1, ANKMY2, KIF20A, ASIC1, MORC3, EGFR, RANBP2, SEC63, USP7, HNRNPA2B1, ZNF43, ZNF593, AGL, NFYA, NOLC1, TUBG2, HMGB3, PRKRIP1,
BMP8A, RCOR2, PHGR1, BAK1, SLC39A10, YWHAE, BDP1, MIS18BP1, YPEL5, ZNF431, IREB2, MIOX, ZBED11, PSG2, HBS1L, CFAP95, MIX23, CWF19L1, ADH5, NFE2L2, ZNF443, SHLD1, MAGEA6, FAAP24, IMMT,
TNS3, PGAM1, ZDHHC18, UGT1A5, IRS4, FAM50A, PLA2G10, VNN2, NAIP, H2AC4, GLRA2, PSMD8, RGPD2, RPAIN, OXA1L, ELP2, KRAS, FAM133B, DEFB103A, PCNP, NOP2, SURF6, CEP192, PELO, PPP2R3C,
KRTAP4-8, RNF212B, DPY30, CMC1, CCDC86, CD86, TIMM23, NOP9, DCAF6, BAZ1B, ARID4B, AGR3, CDK12, RLIM, IPO7, CLCC1, MRPS5, DDX55, CA5A, IDH3A, ANP32B, MGAT4A, ASPDH
